Organism: Homo sapiens
Source: singleCellBase
Tissue: Blood

Markers, PMID 31270458 (1):
- AVP (arginine vasopressin)

Cell type: Hspc1, Blood
Papers: Somatic mutations and cell identity linked by Genotyping of Transcriptomes
